# histone H2A K63-linked deubiquitination (GO:0070537)

Organism: Homo sapiens
Source: miEAA, GO Annotations indirect mature

microRNAs (87):
- hsa-let-7b-5p
- hsa-miR-146a-5p
- hsa-miR-550a-5p
- hsa-miR-7705
- hsa-miR-4465
- hsa-miR-4726-3p
- hsa-miR-7162-5p
- hsa-miR-484
- hsa-miR-3934-5p
- hsa-miR-99b-3p
- hsa-miR-1277-5p
- hsa-miR-20b-5p
- hsa-miR-6715b-5p
- hsa-miR-670-3p
- hsa-miR-10b-5p
- hsa-miR-4635
- hsa-miR-3942-3p
- hsa-miR-212-3p
- hsa-miR-4742-5p
- hsa-miR-3184-3p
- hsa-miR-26b-5p
- hsa-miR-4743-3p
- hsa-miR-500b-3p
- hsa-miR-15a-5p
- hsa-miR-6843-3p
- hsa-miR-4692
- hsa-miR-6848-3p
- hsa-miR-3157-5p
- hsa-miR-92a-3p
- hsa-miR-498-5p
- hsa-miR-181a-5p
- hsa-miR-182-5p
- hsa-miR-223-5p
- hsa-miR-2115-5p
- hsa-miR-3121-5p
- hsa-miR-4652-3p
- hsa-miR-4269
- hsa-miR-4760-3p
- hsa-miR-516a-3p
- hsa-miR-550b-2-5p
- hsa-miR-6849-3p
- hsa-miR-6807-5p
- hsa-miR-190a-3p
- hsa-miR-552-3p
- hsa-miR-192-5p
- hsa-miR-26a-5p
- hsa-miR-3663-5p
- hsa-miR-1271-3p
- hsa-miR-208b-5p
- hsa-miR-550a-3-5p
- hsa-miR-21-5p
- hsa-miR-516b-3p
- hsa-miR-3116
- hsa-miR-193b-3p
- hsa-miR-335-5p
- hsa-miR-4514
- hsa-miR-4691-3p
- hsa-miR-483-3p
- hsa-miR-6867-5p
- hsa-miR-6872-3p
- hsa-miR-1297
- hsa-miR-6802-3p
- hsa-miR-661
- hsa-miR-5011-5p
- hsa-miR-610
- hsa-miR-186-5p
- hsa-miR-34a-5p
- hsa-miR-511-3p
- hsa-miR-3616-5p
- hsa-miR-16-5p
- hsa-miR-7977
- hsa-miR-574-5p
- hsa-miR-567
- hsa-miR-6889-3p
- hsa-miR-107
- hsa-miR-596
- hsa-miR-6501-3p
- hsa-miR-215-5p
- hsa-miR-1264
- hsa-miR-125a-3p
- hsa-miR-4252
- hsa-miR-1304-3p
- hsa-miR-208a-5p
- hsa-miR-124-3p
- hsa-miR-573
- hsa-miR-24-3p
- hsa-miR-297
